# glycerophospholipase activity

Organism: Aspergillus nidulans FGSC A4
Source: Gene Ontology annotations
Aspect: molecular function
Evidence codes: IBA biological aspect of ancestor; IEA electronic annotation

Catalysis of the hydrolysis of a glycerophospholipid.

Genes annotated directly (3):
- ANIA_05804 (DDHD family phospholipase): enables, IBA
- ANIA_07604 (DDHD family phospholipase): enables, IBA
- atg15 (triglyceride lipase ATG15): enables, IBA

Genes annotated directly: enables, IEA (4):
ANIA_01675, ANIA_07792, ANIA_06211, nte1

Further genes annotated to more specific terms (22):
ANIA_00664, ANIA_02336, ANIA_02586, ANIA_02720, ANIA_02947, ANIA_03084, ANIA_03132, ANIA_03318, ANIA_04046, ANIA_04055, ANIA_05402, ANIA_07142, ANIA_07233, ANIA_07691, ANIA_08546, ANIA_08812, ANIA_09241, ANIA_10421, ANIA_10747, pld2, pld3, pldA

Identifier: GO:0004620
Synonyms: glycerophospholipid hydrolase activity
Parent terms: is a phospholipase activity
Child terms with annotated genes: A2-type glycerophospholipase activity (10); C-type glycerophospholipase activity (8); D-type glycerophospholipase activity (6); A1-type glycerophospholipase activity (5)
